chr22 41900944 41923297
Homo sapiens, miEAA, miRBase Cluster precursor

microRNAs (2):
hsa-mir-33a, hsa-mir-378i
